# positive regulation of ribosomal small subunit export from nucleus

Organism: Rattus norvegicus
Source: Gene Ontology annotations
Aspect: biological process
Evidence codes: ISO sequence orthology

Any process that activates or increases the frequency, rate or extent of ribosomal small subunit export from nucleus.

Genes annotated directly (1):
- Riok2 (RIO kinase 2): involved in, ISO

Identifier: GO:2000208
Synonyms: positive regulation of ribosomal small subunit export from cell nucleus; positive regulation of ribosomal small subunit export out of nucleus; positive regulation of ribosomal small subunit transport from nucleus to cytoplasm; positive regulation of ribosomal small subunit-nucleus export
Parent terms: is a positive regulation of ribosomal subunit export from nucleus; is a regulation of ribosomal small subunit export from nucleus
Regulates: positively regulates ribosomal small subunit export from nucleus
